# Attention Deficit Disorder

Organism: Homo sapiens
Source: DisGeNET, curated associations
Class: Mental or Behavioral Dysfunction

Associated genes (22):
- SLC6A3 (solute carrier family 6 member 3): score 0.54; CTD; 4 papers
- ADGRL3 (adhesion G protein-coupled receptor L3): score 0.51; CTD; 1 papers
- CHRNB2 (cholinergic receptor nicotinic beta 2 subunit): score 0.50; CTD; 1 papers
- DRD4 (dopamine receptor D4): score 0.50; CTD; 4 papers
- TACR1 (tachykinin receptor 1): score 0.50; CTD; 1 papers
- GIT1 (GIT ArfGAP 1): score 0.50; CTD; 1 papers
- DRD2 (dopamine receptor D2): score 0.31; CTD; 1 papers
- GRM7 (glutamate metabotropic receptor 7): score 0.31; CTD; 1 papers
- STS (steroid sulfatase): score 0.30; CTD; 1 papers
- CHRNA4 (cholinergic receptor nicotinic alpha 4 subunit): score 0.30; CTD; 1 papers
- CNR1 (cannabinoid receptor 1): score 0.30; CTD; 1 papers
- COMT (catechol-O-methyltransferase): score 0.30; CTD; 1 papers
- DRD5 (dopamine receptor D5): score 0.30; CTD; 2 papers
- FGD1 (FYVE, RhoGEF and PH domain containing 1): score 0.30; CTD; 1 papers
- GRM1 (glutamate metabotropic receptor 1): score 0.30; CTD; 1 papers
- GRM5 (glutamate metabotropic receptor 5): score 0.30; CTD; 2 papers
- GRM8 (glutamate metabotropic receptor 8): score 0.30; CTD; 1 papers
- PTPRD (protein tyrosine phosphatase receptor type D): score 0.30; CTD; 1 papers
- CIC (capicua transcriptional repressor): score 0.30; CTD; 1 papers
- CALY (calcyon neuron specific vesicular protein): score 0.30; CTD; 1 papers
- AS3MT (arsenite methyltransferase): score 0.30; CTD; 1 papers
- TPH2 (tryptophan hydroxylase 2): score 0.30; CTD; 0 papers

UMLS: C0041671
